dephosphorylate
Homo sapiens, Harmonizome dataset Phosphosite Textmining Biological Term Annotations

Set type: biological term
Association: protein-biological term associations by occurrence of biological term in abstracts of publications describing phosphosite on protein
Measurement: association by text-mining

Genes (111):
- MAPK14 (mitogen-activated protein kinase 14)
- WWC1 (WW and C2 domain containing 1)
- AKT1 (AKT serine/threonine kinase 1)
- GDPD5 (glycerophosphodiester phosphodiesterase domain containing 5)
- RPS6KB1 (ribosomal protein S6 kinase B1)
- DAPK1 (death associated protein kinase 1)
- CAMK2A (calcium/calmodulin dependent protein kinase II alpha)
- PPP1CA (protein phosphatase 1 catalytic subunit alpha)
- JUN (Jun proto-oncogene, AP-1 transcription factor subunit)
- MAPK1 (mitogen-activated protein kinase 1)
- STK11 (serine/threonine kinase 11)
- SLC9A3 (solute carrier family 9 member A3)
- PTK2B (protein tyrosine kinase 2 beta)
- NCOA3 (nuclear receptor coactivator 3)
- PTPN12 (protein tyrosine phosphatase non-receptor type 12)
- EIF4EBP1 (eukaryotic translation initiation factor 4E binding protein 1)
- DUSP9 (dual specificity phosphatase 9)
- CDC25A (cell division cycle 25A)
- PTPN1 (protein tyrosine phosphatase non-receptor type 1)
- MAPK8 (mitogen-activated protein kinase 8)
- PRKCB (protein kinase C beta)
- MTOR (mechanistic target of rapamycin kinase)
- MAP2K4 (mitogen-activated protein kinase kinase 4)
- RYR2 (ryanodine receptor 2)
- TSC2 (TSC complex subunit 2)
- PIP5K1C (phosphatidylinositol-4-phosphate 5-kinase type 1 gamma)
- NOS3 (nitric oxide synthase 3)
- CACNA1C (calcium voltage-gated channel subunit alpha1 C)
- NDC80 (NDC80 kinetochore complex component)
- ERBB2 (erb-b2 receptor tyrosine kinase 2)
- PRKCH (protein kinase C eta)
- PPP1R1A (protein phosphatase 1 regulatory inhibitor subunit 1A)
- NPR1 (natriuretic peptide receptor 1)
- ATF1 (activating transcription factor 1)
- BCL10 (BCL10 immune signaling adaptor)
- ACP1 (acid phosphatase 1)
- PSTPIP1 (proline-serine-threonine phosphatase interacting protein 1)
- H2AX (H2A.X variant histone)
- NPR2 (natriuretic peptide receptor 2)
- STAT1 (signal transducer and activator of transcription 1)
- INSR (insulin receptor)
- GSK3A (glycogen synthase kinase 3 alpha)
- LCK (LCK proto-oncogene, Src family tyrosine kinase)
- MDM2 (MDM2 proto-oncogene)
- LYN (LYN proto-oncogene, Src family tyrosine kinase)
- STAT6 (signal transducer and activator of transcription 6)
- CD3G (CD3 gamma subunit of T-cell receptor complex)
- NFATC1 (nuclear factor of activated T cells 1)
- DUSP1 (dual specificity phosphatase 1)
- TP53 (tumor protein p53)
- EIF2S1 (eukaryotic translation initiation factor 2 subunit alpha)
- ZAP70 (zeta chain of T cell receptor associated protein kinase 70)
- MAP2K2 (mitogen-activated protein kinase kinase 2)
- RPS6 (ribosomal protein S6)
- RALA (RAS like proto-oncogene A)
- MAPK3 (mitogen-activated protein kinase 3)
- IKBKB (inhibitor of nuclear factor kappa B kinase subunit beta)
- GAB1 (GRB2 associated binding protein 1)
- RELA (RELA proto-oncogene, NF-kB subunit)
- ANKRD28 (ankyrin repeat domain 28)
- GATA1 (GATA binding protein 1)
- SPRY2 (sprouty RTK signaling antagonist 2)
- PTPN6 (protein tyrosine phosphatase non-receptor type 6)
- CASP8 (caspase 8)
- STK4 (serine/threonine kinase 4)
- EPHA2 (EPH receptor A2)
- GRIA1 (glutamate ionotropic receptor AMPA type subunit 1)
- GSK3B (glycogen synthase kinase 3 beta)
- PRKAA1 (protein kinase AMP-activated catalytic subunit alpha 1)
- CCND3 (cyclin D3)
- SRC (SRC proto-oncogene, non-receptor tyrosine kinase)
- GRIN2B (glutamate ionotropic receptor NMDA type subunit 2B)
- FOXO3 (forkhead box O3)
- SPRED1 (sprouty related EVH1 domain containing 1)
- DZIP1 (DAZ interacting zinc finger protein 1)
- VIM (vimentin)
- IRS1 (insulin receptor substrate 1)
- CDC25C (cell division cycle 25C)
- RPA2 (replication protein A2)
- DUSP6 (dual specificity phosphatase 6)
- TRPC6 (transient receptor potential cation channel subfamily C member 6)
- PKN1 (protein kinase N1)
- AURKA (aurora kinase A)
- PLN (phospholamban)
- ESR1 (estrogen receptor 1)
- AURKB (aurora kinase B)
- HNRNPK (heterogeneous nuclear ribonucleoprotein K)
- CENPA (centromere protein A)
- EEF2 (eukaryotic translation elongation factor 2)
- ITGA3 (integrin subunit alpha 3)
- PTK2 (protein tyrosine kinase 2)
- GYS1 (glycogen synthase 1)
- PTPN11 (protein tyrosine phosphatase non-receptor type 11)
- CCR5 (C-C motif chemokine receptor 5)
- STAT3 (signal transducer and activator of transcription 3)
- MET (MET proto-oncogene, receptor tyrosine kinase)
- PDGFRB (platelet derived growth factor receptor beta)
- CREB1 (cAMP responsive element binding protein 1)
- G3BP1 (G3BP stress granule assembly factor 1)
- H3C1 (H3 clustered histone 1)
- STAT5A (signal transducer and activator of transcription 5A)
- PTEN (phosphatase and tensin homolog)
- MAP2K1 (mitogen-activated protein kinase kinase 1)
- PTPRJ (protein tyrosine phosphatase receptor type J)
- CDK9 (cyclin dependent kinase 9)
- FYN (FYN proto-oncogene, Src family tyrosine kinase)
- SP1 (Sp1 transcription factor)
- DNM2 (dynamin 2)
- AKT1S1 (AKT1 substrate 1)
- PTPRA (protein tyrosine phosphatase receptor type A)
- PPP2R5D (protein phosphatase 2 regulatory subunit B'delta)
